Organism: Homo sapiens
Source: Harmonizome dataset Pathway Commons Protein-Protein Interactions
Set type: interacting protein
Association: protein-protein associations from low-throughput or high-throughput protein-protein interaction data
Measurement: association by data aggregation

Genes (5):
IL1A, IL1RN, IL1RAP, IL1B, CASP1

Set: IL1R2
interleukin 1 receptor, type II. The protein encoded by this gene is a cytokine receptor that belongs to the interleukin 1 receptor family. This protein binds interleukin alpha (IL1A), interleukin beta (IL1B), and interleukin 1 receptor, type I(IL1R1/IL1RA), and acts as a decoy receptor that inhibits the activity of its ligands. Interleukin 4 (IL4) is reported to antagonize the activity of interleukin 1 by inducing the expression and release of this cytokine. This gene and three other genes form a cytokine receptor gene cluster on chromosome 2q12. Alternative splicing results in multiple transcript variants and protein isoforms. Alternative splicing produces both membrane-bound and soluble proteins. A soluble protein is also produced by proteolytic cleavage. [provided by RefSeq, May 2012] (NCBI Entrez Gene Database, 7850)
Link: http://www.ncbi.nlm.nih.gov/gene/7850
